Organism: Homo sapiens
Source: ChEA3 tissue library, liver
Content: genes co-expressed with the factor in samples of this tissue

Co-expressed genes (300):
PARP10, IGSF8, SACK1H, OPLAH, MYH14, ZNF687, GLI4, TSNARE1, GRINA, SCRIB, GPAA1, SLC38A10, ABCD1, APH1A, ANO8, MGRN1, ABCA2, CRTC2, CDC42EP4, TSC2, ASB16, PPP1R16A, ARHGEF11, NAPRT, MAP3K11,
LRP5, ZC3H3, ALDH16A1, FBXW5, KCNG2, LRP3, RP11-514P8.6, RTN4R, SF3B4, EPN1, ABCB8, ESRRA, NRBP2, ATF6B, ZNF219, TRABD, ITPK1, CAPN15, DHX34, TELO2, GSDMD, FAM222A, PUF60, FGFRL1, USF2,
THEM6, PYGO2, CLCN7, BICRA, PLA2G6, FBRSL1, OGFR, CASKIN2, METTL25B, E4F1, TRIM26, GAA, PITPNM2, CLUH, TARS2, MAPK8IP2, ALS2CL, INO80B, DVL1, NOXA1, CENPB, DENND4B, WHRN, HDAC10, RNPEPL1,
MZF1, ZNF865, MAP2K7, BRF1, MIB2, TBC1D9B, ZNF696, TPPP, AJM1, SLC27A3, ZFTRAF1, SPATC1, ASLP1, CLPTM1, FURIN, AKT2, ANAPC2, LYNX1, ZNF787, DPM3, INTS1, CRTC1, FAAP100, ARHGEF10L, ZNF672,
POLRMT, WDR97, RNF207, IRF2BP1, TICAM1, CLDN15, TRIM47, SLC12A9, MAP3K10, SIX5, POLM, INO80E, PLEKHA6, PSMD4, LTBR, MGAT4B, HGH1, RP13-279N23.2, ZNF512B, SCLY, MBD6, ABHD8, ADCK5, SH3BP5L, RFX1,
TIGD5, KLF15, STX10, OR2I1, MROH6, UCKL1, MTG2, IDUA, ZNF628, UNKL, ZNF444, CLK2, ADAMTSL4, EPHX1, KIFC2, SLC26A1, ZNF598, GTPBP6, ZFP41, APOE, GAS2L1, GHDC, CC2D1A, GIGYF1, LYSMD1,
ZMIZ2, RTEL1, PNKD, AC018696.1, LZTR1, TMCO4, FES, FLAD1, MEF2D, SCAF1, AMDHD2, NECAB3, BRAT1, USP19, ZNF784, MT-CO1, INPP5E, SRCIN1, ENGASE, TYMP, PPP6R2, OBSCN, DCST2, CIC, NAIF1,
PTPN23, CACTIN, GBA1, CPTP, REPIN1, TNRC18, SCAMP3, TBC1D24, CLN6, PGBD5, XAB2, FBXL6, RNF31, RARA, SH3GL1P3, DHX16, ENSA, STAT6, VPS28, COQ8A, CROCC, KRTCAP2, F7, HS1BP3, CORO1B,
FAM3A, IQSEC1, SHARPIN, RTEL1-TNFRSF6B, KIF21B, SMG5, FP325331.1, BICDL1, RP11-460E7.8, ZNF707, ALG12, NCKIPSD, C1orf35, SHROOM1, MAU2, AGAP3, SLC19A1, ABTB2, HDAC5, TRMT112P4, BOP1, EGLN2, C1orf159, SOX13, ZNF335,
GLMP, LMF2, SLC66A2, HSPB1, SETDB1, RP3-340B19.5, SETD1B, MARK4, SNAPC4, WDR55, FBXL8, CTSZ, PFKL, RING1, PANX2, FASTK, RP11-958N24.1, SETD1A, PLEC, MED16, SLC39A1, CHERP, FLYWCH1, APBA3, DUS1L,
D2HGDH, TRMT2A, HSF1, FBXW4, PYCR3, RNF44, NGEF, ATP2B2, CTSD, FZR1, LRP5L, MRPL24, RP11-383J24.2, FCSK, TPCN1, APC2, SREBF1, AMIGO3, NFKBIL1, TYK2, MROH1, SYMPK, ZNF517, FPGS, HNF4A,
AC009237.8, RP11-5A19.5, TRAF2, BORCS8, AC115115.4, NPLOC4, KCNJ11, NR1H2, LRFN3, BAG6, ULK1, WDR13, ZDHHC14, RXRA, ZNF768, KMT2B, ATP13A1, ACTL6B, STARD10, GPR137, SLC25A22, HIP1R, RP11-1212A22.1, RAB40C, GMEB2

Transcription factor: ZBTB7B (zinc finger and BTB domain containing 7B)
